Organism: Schizosaccharomyces pombe
Source: PomBase single-locus phenotype annotations

Genes whose perturbation gives this phenotype (2):
- phx1 (DNA-binding transcription factor, stationary phase-specific Phx1): phx1delta (deletion, Substance quantification) PMID:25102102
- gpx1 (H2O2 scavenger glutathione peroxidase Gpx1): gpx1delta (deletion, Western blot assay) PMID:18162174

Phenotype: increased protein oxidation in stationary phase
A cellular process phenotype in which the occurrence of oxidation of one or more specific proteins, or of specific protein sites, is increased, resulting in the accumulation of proteins with oxidative modifications including carbonylated proteins, in cells in a population in stationary phase.
Identifier: FYPO:0003862
Parent terms: is a increased protein oxidation
